GO term: S-(hydroxymethyl)glutathione dehydrogenase (NADP+) activity
Species: Homo sapiens
Database: Gene Ontology annotations
Description: Catalysis of the reaction: S-(hydroxymethyl)glutathione + NADP+ = S-formylglutathione + NADPH + H+.
Identifier: GO:0106321
Parent terms: is a S-(hydroxymethyl)glutathione dehydrogenase [NAD(P)+] activity
Aspect: molecular function
Evidence codes: EXP inferred from experiment; IEA electronic annotation

Genes annotated directly (1):
- ADH5 (alcohol dehydrogenase 5 (class III), chi polypeptide): enables, EXP PMID:8460164; IEA
